Organism: Rattus norvegicus
Source: miEAA, GO Annotations indirect mature

microRNAs (9):
rno-let-7d-3p, rno-miR-141-3p, rno-miR-192-5p, rno-miR-200a-3p, rno-miR-200b-3p, rno-miR-200c-3p, rno-miR-215, rno-miR-429, rno-miR-9a-5p

microRNA set: cell proliferation in forebrain (GO:0021846)
